Set: Breast Neoplasms
Species: Homo sapiens
Database: Harmonizome dataset HuGE Navigator Gene-Phenotype Associations
Set type: phenotype
Association: gene-phenotype associations by automated GWAS curation
Measurement: genetic association by text-mining

Genes (1471):
AANAT, AATF, ABCA1, ABCB1, ABCC1, ABCC11, ABCC2, ABCC4, ABCC6, ABCG1, ABCG2, ABL1, ABO, ABRAXAS1, ACACA, ACAD10, ACADSB, ACD, ACE, ACKR1, ACKR2, ACOT13, ACTB, ACTL7A, ACVR1,
ACVR2A, ACVR2B, ACVRL1, ADAM17, ADAMTS18, ADAMTS9, ADH1A, ADH1B, ADH1C, ADIPOQ, ADIPOR1, ADIPOR2, ADM, ADRB2, ADRB3, AGER, AGO1, AGO2, AGT, AGTR1, AHR, AIP, AJUBA, AK3, AKAP10,
AKAP13, AKAP9, AKR1C1, AKR1C2, AKR1C3, AKR1C4, AKT1, AKT2, ALAD, ALCAM, ALDH1A1, ALDH1L1, ALDH2, ALDH3A1, ALK, ALOX12B, ALOX5AP, ANKLE1, ANKRD16, ANKRD62P1-PARP4P3, ANKRD63, ANXA4, APC, APEX1, APOA1,
APOA5, APOB, APOBEC3A, APOBEC3B, APOC3, APOE, AR, ARHGAP10, ARHGEF2, ARID1B, ARL11, ARRDC3, ASIC2, ASPM, ATF1, ATG10, ATG12, ATG3, ATG5, ATG7, ATM, ATP1B2, ATR, ATRIP, ATRX,
AURKA, AURKB, AURKC, AXIN1, AXIN2, AZGP1, BABAM1, BABAM2, BACH1, BAG1, BAK1, BAP1, BARD1, BAX, BBS4, BCCIP, BCDIN3D, BCL2, BCO1, BDNF, BHMT, BID, BIRC5, BLM, BMAL1,
BMP1, BMP2, BMP4, BMP6, BMP7, BMPR1A, BMPR1B, BRAF, BRCA1, BRCA2, BRCC3, BRD7, BRF1, BRIP1, BRMS1, BRSK1, BTLA, BUB1, BUB1B, BUB3, C10orf88, C1QA, CABLES1, CABLES2, CACNA2D1,
CACNB4, CALCOCO1, CALM1, CALM2, CALM3, CAMK1D, CARM1, CASC16, CASP10, CASP14, CASP2, CASP3, CASP5, CASP7, CASP8, CASP9, CASZ1, CAT, CAV1, CBR1, CBR3, CBS, CCDC170, CCDC88C, CCL1,
CCL2, CCN1, CCNB1, CCND1, CCND2, CCND3, CCNE1, CCNO, CCR5, CCR7, CD1A, CD24, CD27, CD28, CD4, CD40, CD44, CD70, CD80, CD93, CDA, CDC123, CDC14A, CDC16, CDC25A,
CDC25B, CDC25C, CDC27, CDC34, CDC37L1, CDCA7, CDH1, CDK1, CDK11A, CDK11B, CDK12, CDK19, CDK2, CDK4, CDK6, CDK7, CDKAL1, CDKN1A, CDKN1B, CDKN2A, CDKN2B, CDKN2B-AS1, CDKN2C, CDKN2D, CDT1,
CDYL2, CEBPB, CENPE, CENPF, CEP250, CES2, CETN2, CETN3, CGA, CGB5, CHDH, CHEK1, CHEK2, CHST3, CHUK, CKAP4, CKAP5, CLASP1, CLCA2, CLEC16A, CLOCK, CLPTM1L, CLSPN, CLYBL, CNTNAP1,
CNTNAP4, CNTRL, CNTROB, COASY, COL18A1, COL1A1, COMT, COX11, CPB2, CPB2-AS1, CREBBP, CRP, CRY1, CRY2, CRYAB, CSH1, CSNK1D, CSNK1E, CSNK2A1, CSTF1, CTCF, CTCFL, CTLA4, CTNNB1, CTSD,
CTSO, CWF19L2, CXCL12, CXCL5, CXCL8, CXCR2, CXCR4, CYBA, CYP11A1, CYP11B1, CYP11B2, CYP17A1, CYP19A1, CYP1A1, CYP1A2, CYP1B1, CYP21A2, CYP24A1, CYP27B1, CYP2A6, CYP2B6, CYP2C19, CYP2C8, CYP2C9, CYP2D6,
CYP2E1, CYP2J2, CYP2W1, CYP3A4, CYP3A5, CYP3A7, CYP4F11, CYP4V2, DAPK1, DCK, DCLRE1C, DCN, DCTD, DCTN1, DCTN5, DDB2, DDIT4, DDX20, DDX5, DDX54, DESI1, DGCR8, DHFR, DHX9, DICER1,
DIRAS3, DKC1, DKK3, DKK4, DLGAP3, DLX4, DMBT1, DMC1, DMTF1, DNM2, DNMT1, DNMT3A, DNMT3B, DNMT3L, DOCK10, DOCK5, DPEP3, DPYD, DRD2, DRD3, DRD4, DROSHA, DUT, DYRK2, E2F2,
E2F4, E2F5, ECHDC1, EDEM1, EFEMP2, EGF, EGFR, EHF, EHMT1, EHMT2, ELAVL1, ELF3, ELK4, ELL, ELMO1, EMBP1, EMC1, EME1, EMG1, EMSY, ENG, ENO4, EP300, EPAS1, EPCAM,
EPDR1, EPHA3, EPHA7, EPHB1, EPHX1, EPM2AIP1, EPO, ERAP1, ERBB2, ERBB4, ERCC1, ERCC2, ERCC3, ERCC4, ERCC5, ERCC6, ERCC8, ESPL1, ESR1, ESR2, ESRRG, ETS2, ETV3, EXO1, F13A1,
F2, F5, F7, FAIM, FAM228B, FAM43A, FAN1, FANCA, FANCB, FANCC, FANCD2, FANCE, FANCF, FANCG, FANCI, FANCL, FANCM, FAS, FASLG, FASN, FBH1, FBXL17, FBXL20, FBXL7, FBXO10,
FBXW7, FCER1A, FCGR1A, FCGR1BP, FCGR2A, FCGR2B, FCGR3A, FCGR3B, FCRL3, FEN1, FGA, FGF1, FGF10, FGF19, FGF2, FGF3, FGF4, FGFBP3, FGFR1, FGFR2, FGFR3, FGFR4, FGFRL1, FHIT, FLT1,
FLT4, FMO2, FMO3, FMR1, FN1, FOLH1, FOXA1, FOXC2, FOXO1, FOXP3, FOXP4, FRZB, FSHB, FSHR, FTO, FUT2, FUT3, FUT8, FZR1, GADD45A, GALNT2, GATA3, GC, GCH1, GDF10,
GEMIN4, GEN1, GH1, GHR, GHRH, GHRHR, GHRL, GHSR, GIPC1, GIPC3, GJC2, GLDN, GLG1, GLO1, GMNN, GMPR2, GNAS, GNB3, GNPDA2, GNRH1, GNRHR, GOLGA2, GP1BA, GP6, GPC1,
GPER1, GPRC6A, GPSM2, GPX1, GPX2, GPX3, GPX4, GRB7, GREM1, GRIP1, GRM1, GSK3B, GSPT1, GSR, GSTA1, GSTA2, GSTM1, GSTM2, GSTM3, GSTM4, GSTM5, GSTO1, GSTO2, GSTP1, GSTT1,
GSTZ1, GTF2A1, GTF2E1, GTF2F1, GZMB, H19, H2AX, HCN1, HDAC2, HDAC7, HFE, HGF, HHEX, HIF1A, HLA-A, HLA-B, HLA-C, HLA-DPB1, HLA-DQA1, HLA-DQB1, HLA-DRB1, HLA-DRB3, HLA-G, HMGCR, HMMR,
HMOX1, HNF4A, HNRNPDL, HOXB13, HP, HPGDS, HRAS, HRH4, HSD11B1, HSD11B2, HSD17B1, HSD17B12, HSD17B2, HSD17B3, HSD17B4, HSD17B7, HSD17B8, HSD3B1, HSD3B2, HSP90AA1, HSPA1B, HSPA8, HSPB1, HTR2A, HTR3A,
HTR3B, HTR3C, HTR3D, HTR3E, HTRA1, HUS1, ICAM1, ICAM5, ICOS, IFNG, IFNGR2, IGF1, IGF1R, IGF2, IGF2BP2, IGF2R, IGFALS, IGFBP1, IGFBP2, IGFBP3, IGFBP4, IGFBP5, IGFBP6, IGHG1, IGHMBP2,
IGK, IGKC, IKZF3, IL10, IL12A, IL12B, IL12RB1, IL12RB2, IL13, IL15, IL15RA, IL17A, IL17F, IL17RB, IL18, IL1A, IL1B, IL1R1, IL1R2, IL1RN, IL2, IL21, IL23R, IL2RA, IL3,
IL4, IL4R, IL5, IL6, IL6R, INHA, INHBA, INHBB, INS, INSIG2, INSR, IQGAP1, IRAK3, IRF1, IRS1, IRS2, ITGA2, ITGA3, ITGA6, ITGAL, ITGAM, ITGAV, ITGB1, ITGB1BP1, ITGB2,
ITGB3, ITGB4, ITGB5, JAG2, JAK2, JAM3, JAZF1, JMY, JUN, JUND, KAT2B, KAT5, KATNA1, KATNB1, KCNH2, KCNJ11, KCNK9, KCNQ1, KDR, KEAP1, KIF11, KIF23, KIF2A, KIF2C, KIR2DL4,
KIR2DS1, KIR3DL2, KIR3DL3, KIR3DP1, KIRREL3, KISS1, KIT, KITLG, KL, KLF11, KLF4, KLK10, KLK2, KLK3, KLK4, KLKB1, KLLN, KMT2C, KMT5A, KPNA2, KPNB1, KRAS, LAMTOR2, LAMTOR3, LAPTM4B,
LATS1, LATS2, LCOR, LCP2, LCT, LDAH, LDLRAD1, LEP, LEPR, LGR6, LHCGR, LIG1, LIG3, LIG4, LIN28A, LINC-PINT, LMO4, LOX, LPL, LRMDA, LRP1, LSM2, LSM6, LSP1, LTA,
LTBP1, LTBP2, LTBP4, LUM, LYVE1, LZTS1, LZTS2, MACC1, MAD2L1, MAD2L2, MAGED2, MAGEL2, MANSC1, MAP1LC3A, MAP3K1, MAP3K7, MAP3K9, MAPK1, MAPK14, MAPK8, MAPK9, MAPKAPK2, MAPRE1, MARK4, MAT1A,
MAT2A, MBD1, MBD2, MBIP, MBL2, MBP, MBS1, MC1R, MC2R, MC4R, MCC, MCL1, MCM2, MCM3, MCM4, MCM5, MCM6, MCM7, MCM8, MCPH1, MDC1, MDM2, MDM4, MECOM, MECP2,
MED1, MED12, MED13, MEF2C, MEN1, MET, MGMT, MIEN1, MIR100, MIR101-1, MIR101-2, MIR105-1, MIR10B, MIR1206, MIR124-1, MIR125A, MIR125B1, MIR125B2, MIR126, MIR128-1, MIR128-2, MIR140, MIR1468, MIR146A, MIR149,
MIR17, MIR185, MIR191, MIR196A2, MIR206, MIR20A, MIR21, MIR223, MIR23AHG, MIR24-1, MIR24-2, MIR26A1, MIR27A, MIR29B1, MIR29B2, MIR30C1, MIR30C2, MIR335, MIR34A, MIR34B, MIR369, MIR373, MIR423, MIR492, MIR499A,
MIR603, MIR604, MIR605, MIR608, MIR618, MIR920, MIR92A1, MIR943, MIR98, MITF, MKRN3, MLF2, MLH1, MLH3, MLXIPL, MMAB, MMP1, MMP12, MMP13, MMP2, MMP21, MMP3, MMP7, MMP8, MMP9,
MNAT1, MOK, MORC2, MPG, MPO, MPP1, MRE11, MRPL23, MRPS30, MRTFA, MS4A1, MSH2, MSH3, MSH6, MSR1, MSTN, MSX1, MT-CO3, MT-CYB, MT-ND1, MT-ND2, MT-ND3, MT-TL2, MT2A, MTA1,
MTA3, MTCH2, MTDH, MTHFD1, MTHFD2, MTHFR, MTNR1A, MTNR1B, MTR, MTRR, MTUS1, MUC1, MUS81, MUTYH, MYBL2, MYC, MYCL, MYD88, MYH11, MYH7B, MYO16, MYT1, NANOG, NAT1, NAT2,
NBN, NCAPD2, NCF2, NCF4, NCOA1, NCOA2, NCOA3, NCOA4, NCOA6, NCOA7, NCOR1, NCOR2, NDC80, NEDD4, NEGR1, NEIL1, NEIL2, NEIL3, NEK10, NEK11, NEK2, NEK6, NEK7, NEK9, NEO1,
NEUROD2, NF1, NF2, NFE2L2, NFIB, NFKB1, NFKB2, NFKBIA, NFKBIE, NIN, NLK, NME1, NME5, NMI, NOD2, NOS1, NOS2, NOS3, NOTCH2, NOTCH4, NPAS2, NPAS3, NPM1, NPM2, NQO1,
NQO2, NR0B1, NR0B2, NR1I2, NR1I3, NR2C1, NR2F1, NRAS, NRCAM, NRG2, NRIP1, NRP1, NRP2, NRXN2, NRXN3, NSD1, NTN1, NTN4, NTSR1, NUF2, NUMA1, ODC1, OGG1, OPRM1, OR10J3,
ORAI1, PAH, PAK1, PAK2, PAK6, PALB2, PARD3, PARP1, PARP2, PBOV1, PBX1, PCDH17, PCGEM1, PCNA, PCNT, PCNX3, PDCD1, PDGFB, PDGFRA, PELP1, PEMT, PER1, PER2, PER3, PERP,
PFKM, PGAP3, PGC, PGR, PHB1, PHB2, PIK3CA, PIK3CB, PIK3CG, PIK3R1, PIN1, PINX1, PIWIL1, PLAUR, PLCG2, PLCXD3, PLD3, PLK1, PLK2, PLK3, PLK4, PMS1, PMS2, PNMT, POLB,
POLD1, POLE, POLG, POLI, POLK, POLQ, POLR2K, POMC, POMP, PON1, PON2, POR, POSTN, POT1, POU1F1, POU5F1, POU5F1B, PPARA, PPARG, PPARGC1A, PPARGC1B, PPFIBP2, PPIAP29, PPM1D, PPM1E,
PPP1CB, PPP1R13L, PPP1R1B, PPP2R1A, PPP2R1B, PPP2R2A, PPP2R2B, PPP2R5E, PPP3CA, PRC1, PRDM10, PRDM16, PRDM2, PRDX1, PRDX6, PRKAA1, PRKAA2, PRKAB1, PRKAB2, PRKACB, PRKAG2, PRKAG3, PRKCA, PRKDC, PRL,
PRLR, PRMT1, PROX1, PRPF4, PRSS1, PSCA, PTCH1, PTEN, PTGDS, PTGES, PTGIS, PTGS1, PTGS2, PTHLH, PTPN1, PTPN13, PTPRJ, PTPRN2, PTTG1, PTTG1IP, PWAR1, PXK, PXN, RAB10, RABGAP1L,
RAD1, RAD17, RAD18, RAD21, RAD23A, RAD23B, RAD50, RAD51, RAD51-AS1, RAD51B, RAD51C, RAD51D, RAD52, RAD54B, RAD54L, RAD9A, RAF1, RALY, RAN, RANBP1, RASSF1, RASSF2, RASSF4, RASSF5, RASSF6,
RB1, RBBP8, RBFOX1, RBFOX2, RBM14, RBM23, RBM39, RBM47, RECK, RECQL5, RELA, RELN, REN, REV1, REV3L, RFC1, RFX2, RFX6, RGS16, RGS8, RGSL1, RHNO1, RHOA, RHOB, RHOBTB2,
RHOC, RIPK1, RNASEL, RNF146, ROCK2, ROPN1L, RORA, RORC, RPA1, RPA2, RPA3, RPAP1, RPL7, RPS6KA1, RRAS2, RRM1, RRP1B, RSRC1, RUNX1, RUNX1T1, RUNX2, RUNX3, RXRA, RYR3, S100A1,
SAFB, SAFB2, SART1, SCGB3A1, SCRIB, SCUBE2, SCYL3, SEC16B, SELE, SELENOF, SELENON, SELENOP, SELENOS, SELENOW, SEM1, SEMA4G, SEPTIN11, SEPTIN4, SEPTIN6, SERPINC1, SERPINE1, SETBP1, SETDB1, SGCZ, SH2B1,
SH3GL1, SH3GLB1, SHARPIN, SHBG, SHC1, SHMT1, SHTN1, SIAH2, SIK3, SIM2, SIPA1, SKP2, SLC16A6, SLC19A1, SLC20A1, SLC22A16, SLC22A23, SLC25A21, SLC25A52, SLC28A1, SLC28A3, SLC29A1, SLC2A1, SLC30A8, SLC35G6,
SLC40A1, SLC4A7, SLC6A3, SLC6A4, SLCO1A2, SLCO1B1, SLCO1B3, SLCO2B1, SLX4, SMAD1, SMAD2, SMAD3, SMAD4, SMAD5, SMAD6, SMAD7, SMARCA2, SMARCA4, SMARCE1, SMUG1, SNAI1, SNHG32, SNORD50A, SNRPB, SNW1,
SOD1, SOD2, SOD3, SOX18, SOX2, SPAG5, SPINT1, SPOCK2, SPP1, SRA1, SRD5A1, SRD5A2, SREBF1, SRGAP2, SRXN1, SST, SSTR1, SSTR2, SSTR3, SSTR4, SSTR5, ST14, STARD3, STAT1, STAT3,
STAT5A, STAT5B, STAT6, STC2, STEAP1, STIM1, STIP1, STK11, STK4, STS, STXBP4, SULT1A1, SULT1A2, SULT1E1, SULT2A1, SULT2B1, SUPT6H, SV2C, SWI5, SYK, SYT6, TAB2, TACC1, TACC2, TACC3,
TAF1B, TANK, TBL2, TBP, TBX2, TBX4, TBXAS1, TCAP, TCEAL1, TCF7L2, TCL1A, TEK, TENT5A, TEP1, TERC, TERF1, TERF2, TERF2IP, TERT, TEX14, TFAP2A, TFR2, TFRC, TGFB1, TGFB2,
TGFB3, TGFBR1, TGFBR2, TGFBR3, THADA, THEMIS, THEMIS2, TIMELESS, TIMP2, TIMP3, TLK2, TLR1, TLR2, TLR3, TLR4, TLR6, TLR9, TLX3, TMEFF2, TMEM132E, TMEM135, TMEM18, TMEM225B, TMPRSS6, TNF,
TNFRSF10A, TNFRSF10B, TNFRSF10C, TNFRSF10D, TNFRSF11A, TNFRSF11B, TNFRSF1A, TNFRSF1B, TNFRSF8, TNFSF10, TNFSF11, TNFSF4, TNKS, TNKS2, TNP1, TNR, TOMM40, TOP2A, TOPBP1, TOX, TOX3, TP53, TP53BP1, TP53I3, TP63,
TP73, TPX2, TRDMT1, TRIM24, TRIP12, TRIP4, TRIT1, TSC1, TSC2, TSHR, TSPAN8, TSPYL5, TTK, TUBB, TUBD1, TUBE1, TUBG1, TUBG2, TUBGCP4, TWIST1, TXN, TXN2, TXNDC5, TXNRD1, TXNRD2,
TYMP, TYMS, UBE2C, UBE2I, UBE3A, UCP2, UGT1A, UGT1A1, UGT1A6, UGT1A7, UGT1A8, UGT1A9, UGT2A1, UGT2B11, UGT2B15, UGT2B17, UGT2B4, UGT2B7, UIMC1, UNG, USP1, USP17L2, USPL1, VARS2, VCAM1,
VCP, VDR, VEGFA, VEGFC, VEGFD, VHL, VNN2, VTCN1, VTI1A, WBP2NL, WEE1, WFS1, WRAP53, WRN, WWOX, XPA, XPC, XPO1, XRCC1, XRCC2, XRCC3, XRCC4, XRCC5, XRCC6, YAP1,
YPEL1, YPEL2, YPEL3, YPEL4, YPEL5, YWHAE, YWHAG, YWHAH, YWHAQ, ZBTB12, ZC2HC1C, ZC3H11A, ZFP36, ZMIZ1, ZNF217, ZNF350, ZNF365, ZNF423, ZNF577, ZWILCH, ZWINT
